pancreatic islet-cell hyperplasia
Homo sapiens, Harmonizome dataset HPO Gene-Disease Associations

Hyperplasia of the islets of Langerhans, i.e., of the regions of the pancreas that contain its endocrine cells. (Human Phenotype Ontology, HP_0004510)

Link: http://compbio.charite.de/hpoweb/showterm?id=HP:0004510
Set type: phenotype
Association: gene-phenotype associations by mapping disease genes to disease phenotypes
Measurement: association by data aggregation

Genes (8):
LBR, KCNJ11, INSR, DIS3L2, ABCC8, GPC3, SLC16A1, FAH
